Organism: Homo sapiens
Source: ChEA3 tissue library, brain
Content: genes co-expressed with the factor in samples of this tissue

Co-expressed genes (300):
SAR1A, OTX2, SKIDA1, TMEM41B, NR6A1, CSNK1A1, CXADR, PAN3, SBNO1, ZIC2, STRN3, TRA2A, AASS, RO60, EIF4E, ANKRD10, PARD6B, SHISA2, CHP1, FIGN, PAFAH1B2, PPP1CB, PIAS1, RBBP4P1, ARID2,
ZNF286A, THUMPD1, SERINC5, IGDCC4, RP11-572P18.1, GPC3, TSPAN6, DCUN1D4, MRPL42, SALL4, EFNA5, CBX5, TOR1AIP2, BAG4, PTBP2, TMEM33, MTPAP, LSM12, TLK1, THRAP3, ARF6, TIA1, WNK3, UBE3D, ANP32E,
MFAP2, TMEM209, SLX4IP, MMS22L, TGFBR1, CASP2, ENO3, WSB1, NUP107, EIF3E, SINHCAF, MAPK1IP1L, CCNG1, OCLN, EIF4EP2, SEMA3A, THOC2, EIF2S3, PRTG, SSBP2, C6orf62, PDCD4, LCLAT1, DCP2, TBL1XR1,
CAPZA1, ADNP, PPP6R3, RPL7, RP11-217O12.1, RDH16, CHD1, BARD1, POGZ, IAH1, DAAM1, NUP43, SF3B1, MORF4L1, NOS2, MTF2, REST, ZNF121, DCLRE1C, TRIM59, SDR42E1, RAP2C, AEBP2, MARCHF6, MIER1,
SET, TOB1, FZD3, DDX5, MDM4, AC007325.1, OTX1, ZNF518B, PAICS, ZNF587, SRSF6, C1orf56, EFCAB3, CNOT9, XRRA1, TRAPPC2, FANCD2, MEST, LDHAL6CP, KIR3DX1, PSMA4, INTS6, TNRC6B, TOM1L1, SRP9,
KDM5B, HBP1, SEC22B, G2E3, C18orf54, SSR1, TMEM236, SDCBP, GALR1, TGIF1, UBA6, ENAH, SNRPFP1, MOB1A, LDHB, BROX, C9orf72, TNFRSF9, SESN3, G3BP1, EYA3, TCF23, NBPF14, CRYZ, CKS2,
CTC-359D24.3, TMEM170A, PCMTD1, FAM234B, RP4-635E18.9, LINC02898, NR2C1, NUSAP1, RNF217, SALL3, PGM3, BRD3, EML4, RP11-139K1.2, GUSBP3, FBXO48, FAM76A, SLC35F1, IGSF1, NHSL1, AGO3, NUDT19, TAF9B, GSTP1, RAD52,
FAM117B, HIBCH, RP3-384D21.2, ACSM2A, DFFA, PTPRG, ZNF521, POU5F2, RP11-124L9.1, RP11-463C8.4, PATE4, WTAP, RP11-111F16.2, EGLN3, SARNP, PKD1L2, AKR1B15, FNBP1L, TASOR, GNAI3, TTLL8, ARID1A, CBR4, C2orf68, TCF12,
RPS16P9, DEPDC1, XKR5, IYD, CHMP1B2P, CREB1, STT3A, CA5B, PRDX3, GCNT1, RSPRY1, TMED4, ANKLE1, TP53BP1, INO80D, ZNF716, CTCFL, AKAP13, GNAI2P2, KIF23, RP5-1000K24.2, MDS2, LYL1, SEPHS2P1, AL365202.1,
FAM227A, LMX1A, TPBG, ALG10B, TENT5A, RP11-307A17.2, HSD17B2, CDON, RIMKLB, CTTN, WEE1, SPDYE2, ZNF850, ITGB3BP, ABCA1, USP22, PSPHP1, PSMA2, CRX, ZNF207, ZNF22, GPBP1, PRND, PDE6A, POGLUT1,
ARID1B, SNRPGP10, NIBAN3, TLCD2, RANBP17, RP11-974F13.5, RAD51B, ZNF292, ZNF518A, RP11-286N22.8, TTC28, PHIP, SACK1F, CCDC38, TIAL1, HCAR1, ZNF662, SRSF10, OLA1P3, PCDHA9, PTPN7, DCUN1D1, CCNC, ENO1, ZGRF1,
NHLRC3, RARS2, ARL17B, TECRL, KRT19P1, NANOG, PPP2R5E, ZNF562, PRPF39, GLI3, RP11-536C10.13, BZW1, HSPE1P3, KCNE1, FCRL3, CENPK, SPATA6L, POTEC, CNTNAP2, SOX9, PTPN13, NREP, NSUN7, SEC14L6, PCMTD2

Transcription factor: ZFHX4 (zinc finger homeobox 4)
